Organism: Rattus norvegicus
Source: miEAA, GO Annotations indirect mature

microRNAs (6):
- rno-miR-93-5p
- rno-miR-34a-5p
- rno-miR-9a-5p
- rno-miR-138-5p
- rno-miR-140-5p
- rno-miR-200a-3p

microRNA set: rDNA heterochromatin (GO:0033553)
